Organism: Homo sapiens
Source: Harmonizome dataset HMDB Metabolites of Enzymes
Set type: metabolite
Association: protein-metabolite associations by manual literature curation
Measurement: association by literature curation

Genes (108):
AWAT1 VAV3 PLCG1 PLPP3 PLCH2 CDC42BPG PRKD3 ROCK1 PNLIPRP2 PLPP2 RASGRP4 PRKCI CHPT1 CEL ARHGAP29 PRKCZ ARHGEF2 VAV2 PLCB2 PRKCE RASSF1 MOGAT2 DGAT2 ARHGAP45 SLC27A1
LIPE AGK LIPG DAGLA PCYT1A TRPC3 UNC13A CIT AKAP13 PLPP1 DGKA DGKG SGMS1 TRPC7 DGKH PRKD2 PNPLA2 ARHGEF28 PRKCA PRKCB PLCB4 PLCG2 GAL3ST1 TNS2 CDC42BPA
PITPNM1 GMIP RASGRP1 LIPC PRKCD DGKD CDC42BPB PLEKHM1 PGS1 DGKQ UNC13C ROCK2 LPL CDS2 MYO9B SGMS2 PLCD1 RASGRP2 PLCB3 DGKE PLEKHM3 DEF8 PLCD4 STAC3 CDIPT
MOGAT1 PNLIPRP1 MOGAT3 LIPF PLCZ1 AWAT2 BRAF PRKCH DGAT1 UNC13B DGKI ARAF PNPLA4 TRPC6 RAPGEF2 DAGLB PRKCQ PNPLA3 PLCB1 DGKK PLCD3 DGAT2L6 DGKB PLCE1 PRKD1
KSR2 PNLIP PRKCG CDS1 PLCH1 RAF1 PNLIPRP3 KSR1

Gene list: DG(14:1n5/0:0/18:1n9)
Link: http://www.hmdb.ca/metabolites/HMDB56137
